Transcription factor: gro (groucho)
Species: Drosophila melanogaster
Database: TransmiR v3, ChIP-seq

Level 1: binding at a predicted promoter (19):
- dme-mir-12
- dme-mir-987
- dme-mir-4946
- dme-mir-2493
- dme-bantam
- dme-mir-263b
- dme-mir-2281
- dme-mir-997
- dme-mir-304
- dme-mir-1010
- dme-mir-2282
- dme-mir-4972
- dme-mir-4943
- dme-mir-7
- dme-mir-8
- dme-mir-2489
- dme-mir-283
- dme-mir-2b-1
- dme-mir-4968
